Organism: Homo sapiens
Source: Enrichr library Rummagene transcription factors
Set type: gene sets mined from supplementary tables of open-access papers
Resource: https://rummagene.com/

Genes (26):
MAPK1 NME1 NPM1 NRAS NTRK1 NUP88 OTX2 P4HB PAK1 PAX2 PAX4 PDGFB PFDN5 PHB1 PIK3CA PIK3CG PIM1 PLAG1 PLAU PLAUR PLCG2 PML PPARG PRKAR1A PRKCI
SERPINB2

Set: PMC3470785-NIHMS377161-supplement-6.pdf-7-NFKB2 NFKB2
Study: PMC3470785
